Organism: Homo sapiens
Source: GenCC gene-disease validity submissions

Genes (1):
- SLC1A3 (solute carrier family 1 member 3): definitive (autosomal dominant, ClinGen) PMID:8123008 PMID:9753165; strong (autosomal dominant, Labcorp Genetics (formerly Invitae)) PMID:9753165 PMID:16116111; limited (unknown, Laboratory for Molecular Medicine); supportive (autosomal dominant, Orphanet) PMID:19139306; 1 more

Disease: episodic ataxia type 6
Identifier: MONDO:0012982
